microRNA set: L-aspartate:2-oxoglutarate aminotransferase activity (GO:0004069)
Species: Mus musculus
Database: miEAA, GO Annotations indirect mature

microRNAs (1):
mmu-miR-340-5p
